# RNA cap binding

Organism: Homo sapiens
Source: Harmonizome dataset GO Molecular Function Annotations 2023
Set type: molecular function
Association: gene-molecular function associations from curated gene annotations
Measurement: association by literature curation

Interacting selectively and non-covalently with a 7-methylguanosine (m7G) group or derivative located at the 5' end of an RNA molecule. (Gene Ontology, GO_0000339)

Genes (20):
- EIF3D (eukaryotic translation initiation factor 3 subunit D)
- EIF4E3 (eukaryotic translation initiation factor 4E family member 3)
- CYFIP1 (cytoplasmic FMR1 interacting protein 1)
- SNUPN (snurportin 1)
- LARP1 (La ribonucleoprotein 1, translational regulator)
- NCBP1 (nuclear cap binding protein subunit 1)
- NCBP2 (nuclear cap binding protein subunit 2)
- CYFIP2 (cytoplasmic FMR1 interacting protein 2)
- EIF4E2 (eukaryotic translation initiation factor 4E family member 2)
- LSM1 (LSM1 homolog, mRNA degradation associated)
- IFIT5 (interferon induced protein with tetratricopeptide repeats 5)
- EIF4E1B (eukaryotic translation initiation factor 4E family member 1B)
- NCBP2L (nuclear cap binding protein subunit 2 like)
- EIF4E (eukaryotic translation initiation factor 4E)
- EIF4A1 (eukaryotic translation initiation factor 4A1)
- NCBP3 (nuclear cap binding subunit 3)
- DCPS (decapping enzyme, scavenger)
- EIF4G3 (eukaryotic translation initiation factor 4 gamma 3)
- GEMIN5 (gem nuclear organelle associated protein 5)
- AGO2 (argonaute RISC catalytic component 2)

Link: http://amigo.geneontology.org/amigo/term/GO:0000339
